# regulation of cellular response to growth factor stimulus

Organism: Canis lupus familiaris
Source: Gene Ontology annotations
Aspect: biological process
Evidence codes: IEA electronic annotation

Any process that modulates the rate, frequency, or extent of a change in state or activity of a cell (in terms of movement, secretion, enzyme production, gene expression, etc.) as a result of a growth factor stimulus.

Genes annotated directly (1):
- INTS9 (integrator complex subunit 9): involved in, IEA

Further genes annotated to more specific terms (161):
A0A8I3P1R1, ADAMTS12, ADAMTSL2, AGT, AGTR2, ANGPT1, ARK2C, ASPN, ATP2B4, BAMBI, BCL9L, BMP4, CADM4, CASK, CCBE1, CCN1, CD109, CD63, CDH5, CDKN2B, CER1, CHRD, CHRDL1, CHRDL2, CIDEA,
CILP, CITED2, CRB2, CREB3L1, CREBBP, CXCL13, DAB2IP, DAND5, DLX1, DSTYK, ELAPOR2, EMILIN1, ENG, EP300, ERFE, FAM89B, FBN1, FBN2, FBXL15, FERMT1, FGF1, FGF16, FGF4, FKBP8, FLCN,
FST, FSTL1, FSTL3, FSTL4, FSTL5, GDF15, GDF2, GDF3, GDF5, GLG1, GPC1, GPR155, GRB10, GREM1, HGS, HIF1AN, HIPK2, HTRA3, IL17RD, ILK, ING2, ITGA3, ITGA5, KCP, LATS1,
LATS2, LDLRAD4, LEMD2, LEMD3, LOC102152602, LOC119877302, LOC609612, LOC612523, LRG1, LRIT3, MEN1, MMRN1, MMRN2, MT-III, MYOCD, NBL1, NEDD4, NGLY1, NOG, NOTCH1, NREP, NRP1, NRROS, NUMA1, PALS1,
PDPK1, PIK3CB, PIN1, PMEPA1, PPP1R8, PRDM16, PRKCB, PRKD2, PRMT1, PROX1, PTPN1, RNF111, SCUBE3, SFRP4, SHISA2, SKI, SKIL, SKOR1, SKOR2, SMAD4, SMAD6, SMAD7, SMURF1, SMURF2, SORL1,
SOST, SOX11, SPART, SPRED1, SPRED2, SPRY1, SPRY2, SPRY3, SPRY4, STK11, STRAP, STUB1, SULF1, SULF2, TFAP2B, TGFBR3, THBS1, TMEM204, TMEM53, TNFAIP6, TRIM33, TSC22D1, TSPAN32, TWSG1, USP15,
VASN, VTN, VWC2, VWC2L, WASF1, WFIKKN1, WFIKKN2, WNT1, ZBTB7A, ZDHHC17, ZNF703

Identifier: GO:0090287
Parent terms: is a regulation of response to stimulus
Regulates: regulates cellular response to growth factor stimulus
Child terms with annotated genes: regulation of BMP signaling pathway (64); regulation of vascular endothelial growth factor receptor signaling pathway (15); regulation of fibroblast growth factor receptor signaling pathway (14); regulation of neurotrophin TRK receptor signaling pathway (4); negative regulation of cellular response to growth factor stimulus (63); regulation of cellular response to vascular endothelial growth factor stimulus (14); regulation of cellular response to transforming growth factor beta stimulus (68); regulation of cell chemotaxis to fibroblast growth factor (4); regulation of cellular response to hepatocyte growth factor stimulus (1)
